# MAP3K14-AS1

Organism: Homo sapiens
Source: Enrichr library lncHUB lncRNA Co-Expression
Set type: genes whose expression correlates most with the named gene across public RNA-seq samples
Resource: https://amp.pharm.mssm.edu/lnchub/

Genes (100):
- ACAP1 (ArfGAP with coiled-coil, ankyrin repeat and PH domains 1)
- ACBD4 (acyl-CoA binding domain containing 4)
- APOBEC3D (apolipoprotein B mRNA editing enzyme catalytic subunit 3D)
- APOBEC3G (apolipoprotein B mRNA editing enzyme catalytic subunit 3G)
- APOBEC3H (apolipoprotein B mRNA editing enzyme catalytic subunit 3H)
- ARHGAP25 (Rho GTPase activating protein 25)
- ARHGAP30 (Rho GTPase activating protein 30)
- ARHGAP4 (Rho GTPase activating protein 4)
- ARHGAP9 (Rho GTPase activating protein 9)
- ARHGEF1 (Rho guanine nucleotide exchange factor 1)
- BIRC3 (baculoviral IAP repeat containing 3)
- CD27 (CD27 molecule)
- CD37 (CD37 molecule)
- CD40 (CD40 molecule)
- CD48 (CD48 molecule)
- CD5 (CD5 molecule)
- CD6 (CD6 molecule)
- CD72 (CD72 molecule)
- CFLAR (CASP8 and FADD like apoptosis regulator)
- CORO1A (coronin 1A)
- CYBC1 (cytochrome b-245 chaperone 1)
- DDB2 (damage specific DNA binding protein 2)
- DEF6 (DEF6 guanine nucleotide exchange factor)
- DENND1C (DENN domain containing 1C)
- EXOC3L4 (exocyst complex component 3 like 4)
- FERMT3 (FERM domain containing kindlin 3)
- FLT3LG (fms related receptor tyrosine kinase 3 ligand)
- FMNL1 (formin like 1)
- GMFG (glia maturation factor gamma)
- GNGT2 (G protein subunit gamma transducin 2)
- GPSM3 (G protein signaling modulator 3)
- GSDMD (gasdermin D)
- GZMM (granzyme M)
- HCLS1 (hematopoietic cell-specific Lyn substrate 1)
- HCST (hematopoietic cell signal transducer)
- HEXD (hexosaminidase D)
- HLA-DOB (major histocompatibility complex, class II, DO beta)
- HLA-DPB1 (major histocompatibility complex, class II, DP beta 1)
- HSD3B7 (hydroxy-delta-5-steroid dehydrogenase, 3 beta- and steroid delta-isomerase 7)
- ICAM3 (intercellular adhesion molecule 3)
- IGFLR1 (IGF like family receptor 1)
- IL10RA (interleukin 10 receptor subunit alpha)
- IL12RB1 (interleukin 12 receptor subunit beta 1)
- IL16 (interleukin 16)
- IL21R (interleukin 21 receptor)
- IL2RG (interleukin 2 receptor subunit gamma)
- IL32 (interleukin 32)
- IRF3 (interferon regulatory factor 3)
- ITGAL (integrin subunit alpha L)
- JAK3 (Janus kinase 3)
- KLRB1 (killer cell lectin like receptor B1)
- LIMD2 (LIM domain containing 2)
- LIME1 (Lck interacting transmembrane adaptor 1)
- LTB (lymphotoxin beta)
- LY9 (lymphocyte antigen 9)
- MAP3K14 (mitogen-activated protein kinase kinase kinase 14)
- MAP4K1 (mitogen-activated protein kinase kinase kinase kinase 1)
- MOB3A (MOB kinase activator 3A)
- NFKB2 (nuclear factor kappa B subunit 2)
- NFKBID (NFKB inhibitor delta)
- NFKBIE (NFKB inhibitor epsilon)
- NKG7 (natural killer cell granule protein 7)
- PATL2 (PAT1 homolog 2)
- PDCD1 (programmed cell death 1)
- PSMB10 (proteasome 20S subunit beta 10)
- PSTPIP1 (proline-serine-threonine phosphatase interacting protein 1)
- PTPN6 (protein tyrosine phosphatase non-receptor type 6)
- PTPRCAP (protein tyrosine phosphatase receptor type C associated protein)
- QTGAL (queuosine-tRNA galactosyltransferase)
- RAC2 (Rac family small GTPase 2)
- RASAL3 (RAS protein activator like 3)
- RELB (RELB proto-oncogene, NF-kB subunit)
- RETREG3 (reticulophagy regulator family member 3)
- RGS14 (regulator of G protein signaling 14)
- RNF166 (ring finger protein 166)
- S1PR4 (sphingosine-1-phosphate receptor 4)
- SASH3 (SAM and SH3 domain containing 3)
- SEPTIN1 (septin 1)
- SIRPG (signal regulatory protein gamma)
- SLAMF6 (SLAM family member 6)
- SLC25A45 (solute carrier family 25 member 45)
- SNX20 (sorting nexin 20)
- SP140 (SP140 nuclear body protein)
- SPATA32 (spermatogenesis associated 32)
- STX4 (syntaxin 4)
- TAPBP (TAP binding protein)
- TBC1D10C (TBC1 domain family member 10C)
- TIPE2 (TNF alpha induced protein 8 like 2)
- TMC8 (transmembrane channel like 8)
- TMUB2 (transmembrane and ubiquitin like domain containing 2)
- TNFAIP8 (TNF alpha induced protein 8)
- TNFRSF1B (TNF receptor superfamily member 1B)
- TNIP1 (TNFAIP3 interacting protein 1)
- TRADD (TNFRSF1A associated via death domain)
- TRAF2 (TNF receptor associated factor 2)
- TRIM38 (tripartite motif containing 38)
- VAV1 (vav guanine nucleotide exchange factor 1)
- WAS (WASP actin nucleation promoting factor)
- ZBTB48 (zinc finger and BTB domain containing 48)
- ZFAND2B (zinc finger AN1-type containing 2B)
